# 3rd branchial arch ectoderm

Organism: Mus musculus
Source: Alliance of Genome Resources curated wild-type expression
Aspect: anatomical structure

Genes expressed here (20):
- Jag2 (jagged 2): (TS18, RNA in situ) PMID:9486542
- Bmp4 (bone morphogenetic protein 4): (TS15, knock-in reporter) PMID:16517216; (TS19, knock-in reporter) PMID:16517216
- Lef1 (lymphoid enhancer binding factor 1): (TS17, RNA in situ) PMID:8223271
- Zfp704 (zinc finger protein 704): (TS19, knock-in reporter) PMID:17693064
- Hoxb3os (homeobox B3 and homeobox B2, opposite strand): (TS17, RNA in situ) PMID:7635047
- Tbx1 (T-box 1): (TS15, RNA in situ) PMID:8853987
- Tcf7 (transcription factor 7, T cell specific): (TS17, RNA in situ) PMID:8223271
- Vgll2 (vestigial like family member 2): (TS15, RNA in situ) PMID:12376544
- Fgf4 (fibroblast growth factor 4): (TS15, RNA in situ) PMID:7684245
- Hoxa1 (homeobox A1): (TS15, RNA in situ) PMID:1688181
- Igsf8 (immunoglobulin superfamily, member 8): (TS17, RNA in situ) PMID:12595239
- Hoxb3 (homeobox B3): (TS15, RNA in situ) PMID:1582411; (TS15, RNA in situ) PMID:1688181; 1 more
- Edn1 (endothelin 1): (TS15, RNA in situ) PMID:9449664
- Nkx2-6 (NK2 homeobox 6): (TS16, RNA in situ) PMID:9486544
- Tlx1 (T cell leukemia, homeobox 1): (TS17, RNA in situ) PMID:7908826; (TS14, RNA in situ) PMID:7908826
- Fgf8 (fibroblast growth factor 8): (TS15, RNA in situ) PMID:7583127; (TS15, RNA in situ) PMID:9916808; 1 more
- Dag1 (dystroglycan 1): (TS17, immunohistochemistry) PMID:17676646
- Map3k5 (mitogen-activated protein kinase kinase kinase 5): (TS17, RNA in situ) PMID:17602894; (TS15, RNA in situ) PMID:17602894
- Cd44 (CD44 antigen): (TS17, immunohistochemistry) PMID:7507029
- Hoxb2 (homeobox B2): (TS15, RNA in situ) PMID:33505317

Identifier: EMAPA:16400
Parent terms: is a branchial arch ectoderm; part of 3rd branchial arch
